# nucleotide biosynthetic process

Organism: Xenopus laevis
Source: Gene Ontology annotations
Aspect: biological process
Evidence codes: IEA electronic annotation

The chemical reactions and pathways resulting in the formation of nucleotides, any nucleoside that is esterified with (ortho)phosphate or an oligophosphate at any hydroxyl group on the glycose moiety; may be mono-, di- or triphosphate; this definition includes cyclic-nucleotides (nucleoside cyclic phosphates).

Genes annotated directly: acts upstream of or within, IEA (6):
nmnat1.L, prps1.L, prps2.L, prps2.S, prpsap1.L, prpsap1.S

Further genes annotated to more specific terms (124):
adcy1.L adcy3.L adcy4.L adcy5.S adcy6.L adcy6.S adcy7.L adcy8.L adcy8.S adcy9.L adk.S adsl.L adss1.L adss1.S adss2.L afmid.L ak1.L ak1.S ak2.L ak2.S ak3.L ak3.S ak4.L ak4.S ampd1.L
ampd1.S ampd2.S ampd3.S aprt.L aspdh.S atic.L atic.S atp5f1a.L atp5f1a.S atp5f1b.L atp5f1b.S atp5f1c.L atp5f1c.S atp5f1d.L atp5f1d.S atp5mc2.L atp5mc2.S atp5mc3.L atp5mc3.S atp5mg.L atp5pb.L atp5pb.S atp5pd.L atp5pd.S atp5pf.L
atp5pf.S atp5po.L atp5po.S cad.L cmpk1.L cmpk1.S cmpk2.L cmpk2.S ctps1.L ctps1.S ctps2.L dhodh.L dtymk.S dut.L dut.S flad1.L gart.L gmps.L gmps.S gucy1a2.S gucy1b1.S gucy2c.L gucy2d.S haao.L hprt1.L
hprt1.S impdh1.L impdh2.L impdh2.S kynu.L mthfd1.L nadk.L nadk2.S nadsyn1.L nampt.L nampt.S naprt.S nme2.L nme2.S nme3.L nme3.S nme4.L nme4.S nme5.L nme6.L nme6.S nme7.L nme7.S nme9.L npr1.L
npr1.S npr2.L paics.2.L paics.L paics.S papss1.L papss2.S pfas.S ppat.L ppat.S qprt.L rfk.L rfk.S rrm1.L tyms.L uck1.S uck2.L uck2.S uckl1.L uckl1b.S umps.L upp1.L upp2.L upp2.S

Identifier: GO:0009165
Synonyms: nucleotide anabolism; nucleotide biosynthesis; nucleotide formation; nucleotide synthesis
Parent terms: is a nucleotide metabolic process; is a nucleoside phosphate biosynthetic process
Child terms with annotated genes: purine nucleotide biosynthetic process (96); pyrimidine nucleotide biosynthetic process (34); cyclic nucleotide biosynthetic process (17); ribonucleotide biosynthetic process (98); 2'-deoxyribonucleotide biosynthetic process (9); pyridine nucleotide biosynthetic process (12); nucleotide salvage (16); flavin adenine dinucleotide biosynthetic process (1)
